Organism: Xenopus laevis
Source: Alliance of Genome Resources disease annotations
Evidence codes: IEA electronic annotation

Associated genes (1):
- tlr6.L (toll like receptor 6 L homeolog): implicated via orthology, IEA based on TLR6 (Hsa)

Disease: infective endocarditis
An endocarditis that is characterized by inflammation of the endocardium caused by infectious agents.
Identifier: DOID:0060000
Synonyms: infective endocarditides
Parent terms: is a endocarditis; is a bacterial infectious disease; is a fungal infectious disease
